LIN28A (lin-28 RNA binding posttranscriptional regulator A)
Homo sapiens, RegNetwork

Targets (2):
CDC25A, CCND1
